Organism: Candida tropicalis MYA-3404
Source: Gene Ontology annotations
Aspect: molecular function
Evidence codes: IEA electronic annotation

Genes annotated directly (1):
- HEM2: enables, IEA

GO term: porphobilinogen synthase activity
Catalysis of the reaction: 2 5-aminolevulinate = 2 H2O + H+ + porphobilinogen.
Identifier: GO:0004655
Synonyms: aminolevulinate dehydratase activity; delta-aminolevulinic acid dehydratase activity
Parent terms: is a hydro-lyase activity
